membrane raft distribution
Macaca mulatta, Gene Ontology annotations

The process that establishes the spatial arrangement of membrane rafts within a cellular membrane.

Identifier: GO:0031580
Synonyms: lipid raft distribution
Parent terms: is a membrane raft organization; is a membrane raft localization
Child terms with annotated genes: plasma membrane raft distribution (1)
Aspect: biological process
Evidence codes: IEA electronic annotation

Genes annotated directly (1):
- NAXE (NAD(P)HX epimerase): involved in, IEA

Further genes annotated to more specific terms (1):
PTPRC
